Organism: Drosophila melanogaster
Source: FlyEnrichr library GO Biological Process GeneRIF Predicted zscore
Set type: genes predicted for the term from their co-expression with genes already linked to it

Genes (18):
- jing (jing)
- Notum (notum)
- aop (anterior open)
- nkd (naked cuticle)
- robo2 (roundabout 2)
- CtBP (C-terminal Binding Protein)
- Wnt5 (Wnt oncogene analog 5)
- N (Notch)
- Traf4 (TNF-receptor-associated factor 4)
- Trl (Trithorax-like)
- tara (taranis)
- Lam (Lamin)
- trn (tartan)
- ptc (patched)
- Pabp2 (Pabp2)
- Src42A (Src oncogene at 42A)
- Tollo (tollo)
- kuz (kuzbanian)

Gene list: positive regulation of MAP kinase activity (GO:0043406)
